MSppppaa
Caenorhabditis elegans, WormBase anatomy annotations

Embryonic cell of pedigree MSppppaa.

Identifier: WBbt:0005990
Parent terms: is a body wall muscle cell from MS lineage; is a embryonic cell; is a VLR

Genes expressed here (4):
- rbm-26 (C3H1-type domain-containing protein;RRM domain-containing protein): WBPaper00040986
- egl-18 (Putative transcription factor egl-18): WBPaper00004833
- elt-6 (Transcription factor elt-6): WBPaper00004833
- hlh-1 (Myoblast determination protein 1 homolog): WBPaper00001358
